Organism: Homo sapiens
Source: Enrichr library DisGeNET
Set type: genes associated with a disease
Resource: https://www.disgenet.org

Genes (143):
AAAS, ABL1, ACHE, ANPEP, APOC1, APOE, APP, ATXN2, BCHE, BTNL2, C9orf72, CAMK2A, CASP3, CBS, CCNF, CDC7, CDK5, CDK6, CEP131, CHAF1A, CHCHD10, CHMP2B, CSF2, CTR9, CTSC,
CTSD, DAPK1, DCTN1, DCTN4, DKK1, DNAH8, DNMT1, EIF2AK3, ELAVL2, ELP1, F11, FBXW10, FBXW10B, FLNC, FMNL1, FMR1, FUS, GAP43, GNE, GRN, GSK3B, GTF2H1, HMBS, HNRNPA1, HNRNPA1P10,
HNRNPA2B1, HNRNPH1, HNRNPH2, IGFALS, INA, KHDRBS1, LAMC2, LAMP1, LMNA, LRRK2, MAK16, MAOA, MAP3K14, MAP4K4, MAPK3, MAPT, MASP2, MIR29B1, MIR29B2, MIR659, MT-ND1, MTG1, NAPG, NEFH, NEFM,
NELFE, NOS2, NUP214, NUP62, OPTN, PDLIM5, PENK, PFN1, PIK3R4, PLA2G6, PNO1, PRKAR1B, PRNP, PSEN1, PSEN2, PSG1, PSG2, PSG7, PSG8, PTBP1, PTBP2, PTCRA, RAB29, RAB38, RAB3GAP2,
RAN, RBM8A, RBMS3, RIMS2, RMDN1, RMDN2, RMDN3, RNPS1, SETX, SGSM3, SLC25A38, SLC6A4, SNAP25, SNCA, SOD1, SORT1, SPAG8, SPG11, SPTLC1, SQSTM1, SRRM2, SRSF3, SRSF9, SST, STH,
SUCLA2, SUMO1, SYBU, SYN1, TAF15, TARDBP, TBK1, TIA1, TMEM106B, TNF, TREM2, TTBK2, TUBA4A, UBQLN2, UNC13A, VCP, VEGFA, WASHC5

Gene set: Frontotemporal dementia
